Phenotype: resistance to chemicals: decreased (scalaradial)
Species: Saccharomyces cerevisiae S288C
Database: Saccharomyces Genome Database phenotype annotations
Parent terms: is a resistance to chemicals: decreased

Genes whose perturbation gives this phenotype (9):
- CKA2 (casein kinase 2 catalytic subunit CKA2): null, homozygous diploid, systematic mutation set PMID:24360837
- CTK1 (cyclin-dependent serine/threonine protein kinase CTK1): null, homozygous diploid, systematic mutation set PMID:24360837
- FMP27 (Fmp27p): null, homozygous diploid, systematic mutation set PMID:24360837
- LAF1 (Laf1p): null, homozygous diploid, systematic mutation set PMID:24360837
- LAM1 (Lam1p): null, homozygous diploid, systematic mutation set PMID:24360837
- MOG1 (Ran GTPase-binding protein MOG1): null, homozygous diploid, systematic mutation set PMID:24360837
- PLC1 (phosphatidylinositol phospholipase C): null, homozygous diploid, systematic mutation set PMID:24360837
- SIP3 (Sip3p): null, homozygous diploid, systematic mutation set PMID:24360837
- YSP2 (Ysp2p): null, homozygous diploid, systematic mutation set PMID:24360837
